Gene list: PMC5323140-oncotarget-07-65090-s002.xlsx-DUX4 DUX4c-Gene Symbol Db2Db DUX4
Species: Homo sapiens
Database: Enrichr library Rummagene transcription factors
Study: PMC5323140
Set type: gene sets mined from supplementary tables of open-access papers
Resource: https://rummagene.com/

Genes (50):
- YAP1 (Yes1 associated transcriptional regulator)
- FOXO1 (forkhead box O1)
- CXCL1 (C-X-C motif chemokine ligand 1)
- CXCL3 (C-X-C motif chemokine ligand 3)
- LSMEM1 (leucine rich single-pass membrane protein 1)
- BCL7A (BAF chromatin remodeling complex subunit BCL7A)
- EGR1 (early growth response 1)
- TNFAIP6 (TNF alpha induced protein 6)
- CXCL11 (C-X-C motif chemokine ligand 11)
- HCAR2 (hydroxycarboxylic acid receptor 2)
- DEFB119 (defensin beta 119)
- ZC3H12A (zinc finger CCCH-type containing 12A)
- HGF (hepatocyte growth factor)
- HEATR9 (HEAT repeat containing 9)
- ABCA1 (ATP binding cassette subfamily A member 1)
- TMEM165 (transmembrane protein 165)
- CYTIP (cytohesin 1 interacting protein)
- AOC3 (amine oxidase copper containing 3)
- HMGA2 (high mobility group AT-hook 2)
- CYP21A1P (cytochrome P450 family 21 subfamily A member 1, pseudogene)
- MFSD2A (MFSD2 lysolipid transporter A, lysophospholipid)
- PIM3 (Pim-3 proto-oncogene, serine/threonine kinase)
- SLPI (secretory leukocyte peptidase inhibitor)
- NR4A3 (nuclear receptor subfamily 4 group A member 3)
- APOC1 (apolipoprotein C1)
- CXCL2 (C-X-C motif chemokine ligand 2)
- GCG (glucagon)
- CFB (complement factor B)
- EFNA1 (ephrin A1)
- TNFAIP3 (TNF alpha induced protein 3)
- NFKBIE (NFKB inhibitor epsilon)
- TNFAIP2 (TNF alpha induced protein 2)
- APOE (apolipoprotein E)
- CCL20 (C-C motif chemokine ligand 20)
- NFIL3 (nuclear factor, interleukin 3 regulated)
- CYP21A2 (cytochrome P450 family 21 subfamily A member 2)
- HCAR3 (hydroxycarboxylic acid receptor 3)
- SERPINA3 (serpin family A member 3)
- KLF15 (KLF transcription factor 15)
- CCL2 (C-C motif chemokine ligand 2)
- MTSS1 (MTSS I-BAR domain containing 1)
- CCN4 (cellular communication network factor 4)
- PTGDS (prostaglandin D2 synthase)
- PRPH2 (peripherin 2)
- CSF3 (colony stimulating factor 3)
- PDE4DIP (phosphodiesterase 4D interacting protein)
- FOS (Fos proto-oncogene, AP-1 transcription factor subunit)
- PTX3 (pentraxin 3)
- CXCL10 (C-X-C motif chemokine ligand 10)
- ENDOV (endonuclease V)
